# neuron fate specification (GO:0048665)

Organism: Drosophila melanogaster
Source: FlyEnrichr library GO Biological Process GeneRIF
Set type: genes linked to the term through PubMed papers that mention both

Genes (22):
Pph13, hpo, ap, AstA, chinmo, ttk, BEAF-32, gro, Dh31, rho, gl, N, lbe, Nplp1, Capa, Egfr, E(spl)m8-HLH, Actbeta, dpn, grn, EcR, dpp
